Organism: Mus musculus
Source: Gene Ontology annotations
Aspect: biological process
Evidence codes: IEA electronic annotation; ISO sequence orthology; ISS sequence or structural similarity

Genes annotated directly (1):
- Wnk1 (WNK lysine deficient protein kinase 1): involved in, ISS; IEA; ISO

Further genes annotated to more specific terms (4):
Ppp1ca, Ppp1r10, Prr3, Setx

GO term: positive regulation of termination of RNA polymerase II transcription
Any process that activates or increases the frequency, rate or extent of termination of RNA polymerase II transcription.
Identifier: GO:1904595
Synonyms: positive regulation of RNA 3'-end formation by RNA polymerase II; positive regulation of RNA polymerase II transcription termination; positive regulation of transcription termination from Pol II promoter; positive regulation of transcription termination from RNA polymerase II promoter; up regulation of RNA 3'-end formation by RNA polymerase II; up regulation of RNA polymerase II transcription termination
Parent terms: is a positive regulation of termination of DNA-templated transcription; is a regulation of termination of RNA polymerase II transcription
Regulates: positively regulates termination of RNA polymerase II transcription
Child terms with annotated genes: positive regulation of termination of RNA polymerase II transcription, poly(A)-coupled (4)
